# Urinary Urgency

Organism: Homo sapiens
Source: Harmonizome dataset DisGeNET Gene-Phenotype Associations
Set type: phenotype
Association: gene-phenotype associations curated from genetic association studies
Measurement: genetic association by data aggregation from genome-wide association and other genetic association studies

Urge incontinence is the strong, sudden need to urinate. (Human Phenotype Ontology, HP_0000012)

Genes (33):
- ADH1C (alcohol dehydrogenase 1C (class I), gamma polypeptide)
- ALDH18A1 (aldehyde dehydrogenase 18 family member A1)
- ATL1 (atlastin GTPase 1)
- ATXN10 (ataxin 10)
- ATXN2 (ataxin 2)
- CACNA1G (calcium voltage-gated channel subunit alpha1 G)
- COQ2 (coenzyme Q2, polyprenyltransferase)
- CPT1C (carnitine palmitoyltransferase 1C)
- FA2H (fatty acid 2-hydroxylase)
- GBA1 (glucosylceramidase beta 1)
- GLUD2 (glutamate dehydrogenase 2)
- HSPD1 (heat shock protein family D (Hsp60) member 1)
- INHBA (inhibin subunit beta A)
- KCNC3 (potassium voltage-gated channel subfamily C member 3)
- KIF5A (kinesin family member 5A)
- LMNB1 (lamin B1)
- LRIG2 (leucine rich repeats and immunoglobulin like domains 2)
- MAPT (microtubule associated protein tau)
- MARS2 (methionyl-tRNA synthetase 2, mitochondrial)
- NIPA1 (NIPA magnesium transporter 1)
- NR4A2 (nuclear receptor subfamily 4 group A member 2)
- PINK1 (PTEN induced kinase 1)
- RTN2 (reticulon 2)
- SACS (sacsin molecular chaperone)
- SNCA (synuclein alpha)
- SNCAIP (synuclein alpha interacting protein)
- SPAST (spastin)
- SPG11 (SPG11 vesicle trafficking associated, spatacsin)
- SPG7 (SPG7 matrix AAA peptidase subunit, paraplegin)
- TBP (TATA-box binding protein)
- TRPV4 (transient receptor potential cation channel subfamily V member 4)
- WASHC5 (WASH complex subunit 5)
- ZFYVE26 (zinc finger FYVE-type containing 26)

Link: https://www.disgenet.org/browser/0/1/0/C4553976
